Lsm2-8 complex
Xenopus laevis, Gene Ontology annotations

A heteroheptameric, nuclear protein complex composed of Lsm2, Lsm3, Lsm4, Lsm5, Lsm6, Lsm7, and Lsm8, or orthologs thereof, that selectively binds to snRNAs, in particular U6 or U6atac snRNAs, and also to unspliced transcripts localized within the nucleus.

Identifier: GO:0120115
Parent terms: is a Sm-like protein family complex
Aspect: cellular component
Evidence codes: IEA electronic annotation

Genes annotated directly: part of, IEA (5):
- lsm3.L (LSM3 homolog, U6 small nuclear RNA and mRNA degradation associated L homeolog)
- lsm3.S (LSM3 homolog, U6 small nuclear RNA and mRNA degradation associated S homeolog)
- lsm4.S (LSM4 homolog, U6 small nuclear RNA and mRNA degradation associated S homeolog)
- lsm6.L (LSM6 homolog, U6 small nuclear RNA and mRNA degradation associated L homeolog)
- lsm4.L (LSM4 homolog, U6 small nuclear RNA and mRNA degradation associated L homeolog)
